Disease: Flaviviridae Infections
Species: Homo sapiens
Database: Rat Genome Database disease ontology annotations
Description: Infections with viruses of the family FLAVIVIRIDAE.
Identifier: DOID:9008551
Synonyms: Flaviviridae Infection; Flaviviridae infectious disease
Parent terms: is a RNA Virus Infections
Child terms with annotated genes: hepatitis C (139); Flavivirus Infections (47)
Evidence codes: IEP expression pattern

Genes annotated directly (2):
- CCR5 (C-C motif chemokine receptor 5): IEP PMID:12824783
- MIR155 (microRNA 155): IEP PMID:27765085

Further genes annotated to more specific terms (168):
ABCA1, ABCB1, ABCB11, ACE, ADAR, ADIPOQ, AFP, AICDA, ANG, APOA1, APOE, ATF4, ATG16L1, AURKA, C1QC, CAMK2N1, CCL2, CCL4L2, CCL5, CCND1, CCND2, CD163, CD1D, CD209, CD226,
CD274, CD40, CD40LG, CD81, CLDN1, CLEC4M, CLEC5A, CPT1A, CRP, CTLA4, CXCL10, CXCL8, CXCR2, CYP27B1, CYP2A6, CYP2D6, CYP3A4, DDIT3, EDEM1, ERN1, F2, FCGR2A, FOXP3, GC, GGT1,
GPT, GPT2, GRAP2, GSTM1, GSTT1, HFE, HLA-DPA1, HLA-DPB1, HLA-DQA1, HLA-DQB1, HLA-DRB1, HLA-G, HP, HSPA5, IDO1, IFIH1, IFNA2, IFNAR1, IFNG, IFNL1, IFNL3, IFNL4, IGF2, IL10, IL12A,
IL12B, IL13, IL17D, IL18, IL1B, IL2, IL21, IL27, IL32, IL33, IL33R, IL4, IL6, IRF5, IRF9, ISG15, ITGB6, ITPA, KIR2DL2, KIR2DS1, KIR3DL1, KIR3DS1, KLRC1, KLRK1, KRT18,
KRT8, LCN2, LDLR, LEP, LEPR, LGALS3, LOX, LOXL2, LPL, MAPK8, MAVS, MBL2, MICB, MIR107, MIR122, MIR146A, MIR181C, MIR21, MIR223, MPL, MX1, MYC, NCR1, NCR3, NFKB1,
NFKBIA, OPRM1, OSBP, PDCD1, PLAU, PLCE1, PPARA, PPIA, PPP1R15A, PRDX5, PRF1, PTPRC, PTX3, RFC1, RIGI, RIPK3, RNASEL, S100B, SAMHD1, SCARB1, SLC11A1, SLC6A4, SMAD4, SPP1, STAT1,
STAT2, STAT3, STING1, TAP2, TERT, TLR3, TLR4, TLR7, TLR8, TLR9, TNF, TNFRSF1A, TREM1, USP18, VDR, XBP1, XRCC1, ZC3H12A
